GO term: vesicle organization
Species: Canis lupus familiaris
Database: Gene Ontology annotations
Description: A process that is carried out at the cellular level which results in the assembly, arrangement of constituent parts, or disassembly of a vesicle.
Identifier: GO:0016050
Synonyms: vesicle organisation
Parent terms: is a organelle organization
Child terms with annotated genes: phagolysosome assembly (11); vesicle budding from membrane (48); vesicle coat assembly (14); vesicle fusion (74); endosome organization (36); synaptic vesicle maturation (18); secretory granule organization (26); pigment granule organization (13); extracellular exosome assembly (1)
Aspect: biological process
Evidence codes: IBA biological aspect of ancestor; IDA direct assay; IEA electronic annotation

Genes annotated directly (7):
- SAR1A (secretion associated Ras related GTPase 1A): involved in, IBA
- SORT1 (sortilin 1): involved in, IBA; IEA
- CAV1 (caveolin 1): involved in, IDA PMID:12743374
- TBC1D20 (TBC1 domain family member 20): involved in, IEA
- SNX10 (sorting nexin 10): involved in, IEA
- SNX11 (sorting nexin 11): involved in, IEA
- SAR1B (secretion associated Ras related GTPase 1B): involved in, IBA

Further genes annotated to more specific terms (208):
SQSTM1, GOLPH3, USO1, CLN3, STX2, ANKFY1, PHETA2, CHMP4C, LOC119866770, RAB32, SNAP91, YIPF7, SYT11, CAV2, SLC9A8, PTPRN, STX10, ZPBP2, PEF1, A0A8I3N6N7, BACE2, ARFGAP3, HOOK1, STX1A, RAB2A,
SEC23B, CD34, MAPK15, RAB7A, VPS8, CCDC136, RILP, PLEKHF2, SEC13, STX1B, STX8, SEC24C, ATP6V1B2, RAB11A, GOSR1, RUFY4, GOLPH3L, VPS18, LOC474642, UBR4, SEC24B, STAM, DNM3, MIA3, VAMP7,
ZPBP, ZDHHC2, HOOK2, SEC24D, LRRK2, ACRBP, YKT6, YIPF4, GOSR2, RAB39A, ACTL7A, CHN2, SOX30, EPG5, CHMP4A, RAB1A, VTI1A, STX11, STX17, HOOK3, CERS2, VPS33A, ATP6V0D1, QTRT1, RAB27A,
ANXA8L1, GARIN1A, ATP13A2, PICALM, HPS1, CHMP3, A0A8I3RTL1, PLEKHF1, PLN, CHMP5, STX7, APOE, PVR, DTNBP1, ATP6V1G2, STX16, SEC16A, ATP6V1D, ABCA1, RAB20, TMED10, PI4K2A, ACTL9, SYT7, VAMP4,
NECTIN2, ABCB6, PIKFYVE, HPS4, AP3B1, SEC24A, ARFGEF2, AP3D1, PMEL, PIP4K2B, MX2, ARL8B, TMPRSS12, C9orf72, SNAP47, VPS37B, STX6, STXBP2, A0A8I3PF02, TGFBRAP1, RAB38, SNAP29, SNAP23, WASHC5, ATP6V1A,
STX19, ATP6V1G1, CORO1C, YIPF5, VPS39, ATP6V1F, SRGN, CHMP7, PHETA1, PLEKHJ1, PIP4K2A, SURF4, SYT4, PI4K2B, DYSF, SNAP25, ATP6V1G3, ATP6AP1, RAB29, STX5, RAB4B, SNCA, ATP6AP2, SEC31A, ASIP,
VPS41, VPS33B, USP8, CHMP4B, A0A8I3RU45, GBF1, DNM1, BLOC1S4, PLEKHA3, MYH9, USP50, PREB, STX4, STX3, AKTIP, ATP6V0C, AP2M1, ZDHHC20, VAPB, A0A8I3RV54, FHIP1B, TYRP1, DNAJC13, VPS37C, AGFG1,
CORO1A, WASHC4, A0A8I3MNU4, SPACA1, MX1, EXOC8, CFAP65, VPS4A, STAM2, GPR143, A0A8I3S4Q3, RUBCNL, SEC23A, LOC119881789, ATP6V0A4, AGFG2, CHMP2B, STX12, VAMP8, RAB7B, NKD2, UVRAG, TMCC1, SEC31B, TMED9,
SPPL2C, TFG, ATP6V1H, SLC35D3, VPS11, ARFGAP2, VPS16, VTI1B
